Organism: Homo sapiens
Source: Harmonizome dataset GO Biological Process Annotations 2015 (part 2 of 3)
Set type: biological process

Genes, continued:
HCK, HCST, HDAC1, HDAC10, HDAC11, HDAC2, HDAC3, HDAC4, HDAC5, HDAC6, HDAC7, HDAC8, HDAC9, HDC, HDGF, HDGFL2, HDLBP, HEATR1, HECTD1, HECTD2, HECTD3, HECW1, HECW2, HELB, HELLS,
HELQ, HELT, HELZ2, HEMK1, HEMK2, HENMT1, HERC1, HERC2, HERC3, HERC4, HERC5, HERC6, HERPUD1, HES1, HES2, HES3, HES4, HES5, HES6, HES7, HESX1, HEXA, HEXB, HEXD, HEXIM1,
HEXIM2, HEY1, HEY2, HEYL, HGD, HGF, HGFAC, HGSNAT, HHAT, HHEX, HHIP, HHIPL1, HHIPL2, HIBADH, HIBCH, HIC1, HIC2, HIF1A, HIF1AN, HIF3A, HINFP, HINT1, HINT2, HIP1, HIPK1,
HIPK2, HIPK3, HIPK4, HIRA, HIVEP1, HIVEP2, HIVEP3, HK1, HK2, HK3, HKDC1, HLCS, HLF, HLTF, HLX, HM13, HMBOX1, HMBS, HMCES, HMG20A, HMG20B, HMGA1, HMGA2, HMGB1, HMGB2,
HMGB3, HMGCL, HMGCLL1, HMGCR, HMGCS1, HMGCS2, HMGN1, HMGN5, HMMR, HMOX1, HMOX2, HMX1, HMX2, HMX3, HNF1A, HNF1B, HNF4A, HNF4G, HNRNPA0, HNRNPA1, HNRNPA1L2, HNRNPA2B1, HNRNPA3, HNRNPC, HNRNPD,
HNRNPDL, HNRNPF, HNRNPH1, HNRNPH2, HNRNPH3, HNRNPK, HNRNPL, HNRNPLL, HNRNPM, HNRNPR, HNRNPU, HNRNPUL1, HOGA1, HOMEZ, HOPX, HORMAD1, HOXA1, HOXA10, HOXA11, HOXA13, HOXA2, HOXA3, HOXA4, HOXA5, HOXA6,
HOXA7, HOXA9, HOXB1, HOXB13, HOXB2, HOXB3, HOXB4, HOXB5, HOXB6, HOXB7, HOXB8, HOXB9, HOXC10, HOXC11, HOXC12, HOXC13, HOXC4, HOXC5, HOXC6, HOXC8, HOXC9, HOXD1, HOXD10, HOXD11, HOXD12,
HOXD13, HOXD3, HOXD4, HOXD8, HOXD9, HPD, HPDL, HPGD, HPGDS, HPN, HPRT1, HPSE, HPSE2, HPX, HR, HS2ST1, HS3ST1, HS3ST2, HS3ST3A1, HS3ST3B1, HS3ST4, HS3ST5, HS6ST1, HS6ST2, HS6ST3,
HSCB, HSD11B1, HSD11B2, HSD17B1, HSD17B10, HSD17B11, HSD17B12, HSD17B14, HSD17B2, HSD17B3, HSD17B4, HSD17B6, HSD17B7, HSD17B8, HSD3B1, HSD3B2, HSD3B7, HSF1, HSF2, HSF2BP, HSF4, HSF5, HSP90AA1, HSP90AB1, HSP90B1,
HSPA14, HSPA1L, HSPA2, HSPA4L, HSPA5, HSPA6, HSPA8, HSPA9, HSPB1, HSPBP1, HSPD1, HSPE1, HSPE1-MOB4, HSPG2, HSPH1, HTATSF1, HTR1A, HTR1B, HTR2B, HTR2C, HTRA1, HTRA2, HTRA3, HTRA4, HTT,
HUNK, HUS1, HUS1B, HUWE1, HYAL1, HYAL2, HYAL3, HYAL4, HYOU1, IAH1, IARS1, IARS2, IBA57, ICE1, ICE2, ICMT, ID1, ID2, ID3, ID4, IDE, IDH1, IDH2, IDH3A, IDH3B,
IDH3G, IDI1, IDI2, IDNK, IDO1, IDO2, IDS, IDUA, IFI16, IFI27, IFIH1, IFNAR1, IFNL4, IFT172, IFT57, IGF1, IGF1R, IGF2, IGF2BP1, IGF2BP2, IGF2BP3, IGFALS, IGFBP1, IGFBP2, IGFBP3,
IGFBP4, IGFBP5, IGFBP6, IGHMBP2, IHH, IKBKB, IKBKE, IKBKG, IKZF1, IKZF2, IKZF3, IKZF4, IKZF5, IL10, IL12B, IL12RB1, IL12RB2, IL15, IL16, IL17A, IL17F, IL18, IL19, IL1B, IL1RAP,
IL1RN, IL21, IL24, IL33, IL4, IL6ST, ILF2, ILF3, ILK, ILKAP, IMMP1L, IMMP2L, IMP3, IMP4, IMPA1, IMPA2, IMPDH1, IMPDH2, ING2, ING3, ING4, ING5, INHA, INHBA, INIP,
INMT, INO80, INO80B, INO80C, INO80D, INO80E, INPP1, INPP4A, INPP4B, INPP5A, INPP5B, INPP5D, INPP5E, INPP5F, INPP5J, INPP5K, INPPL1, INS, INSIG1, INSIG2, INSM1, INSM2, INSR, INSRR, INTS1,
INTS10, INTS11, INTS12, INTS2, INTS3, INTS4, INTS5, INTS6, INTS7, INTS8, INTS9, IP6K1, IP6K2, IP6K3, IPMK, IPO8, IPPK, IRAK1, IRAK1BP1, IRAK2, IRAK3, IRAK4, IREB2, IRF1, IRF2,
IRF2BP1, IRF2BP2, IRF3, IRF4, IRF5, IRF6, IRF7, IRF8, IRF9, IRS1, IRS2, IRX3, IRX5, ISG15, ISG20, ISG20L2, ISX, ISYNA1, ITCH, ITGB1BP1, ITGB3, ITGB3BP, ITGB8, ITIH1, ITIH2,
ITIH3, ITIH4, ITIH5, ITIH6, ITK, ITPA, ITPK1, ITPKA, ITPKB, ITPKC, IVD, IVL, IVNS1ABP, IWS1, IYD, JADE1, JADE2, JADE3, JAG1, JAG2, JAK1, JAK2, JAK3, JARID2, JAZF1,
JDP2, JKAMP, JMJD1C, JMJD6, JMY, JOSD1, JOSD2, JUN, JUNB, JUND, KALRN, KANK1, KANK2, KANSL1, KANSL2, KANSL3, KARS1, KASH5, KAT14, KAT2A, KAT2B, KAT5, KAT6A, KAT6B, KAT7,
KAT8, KBTBD13, KCNAB2, KCNE1, KCNIP3, KCNJ11, KCNQ1, KCTD1, KCTD10, KCTD11, KCTD13, KDELR3, KDM1A, KDM1B, KDM2A, KDM2B, KDM3A, KDM3B, KDM4A, KDM4B, KDM4C, KDM4D, KDM4E, KDM5A, KDM5B,
KDM5C, KDM5D, KDM6A, KDM6B, KDM7A, KDM8, KDR, KDSR, KEAP1, KEL, KERA, KGD4, KHDRBS1, KHDRBS2, KHDRBS3, KHK, KHSRP, KIF14, KIF16B, KIF22, KIF5B, KIN, KIT, KL, KLB,
KLF1, KLF10, KLF11, KLF12, KLF13, KLF15, KLF16, KLF17, KLF2, KLF3, KLF4, KLF5, KLF6, KLF7, KLF8, KLF9, KLHDC3, KLHL10, KLHL12, KLHL13, KLHL15, KLHL17, KLHL2, KLHL20, KLHL21,
KLHL22, KLHL25, KLHL3, KLHL31, KLHL36, KLHL41, KLHL42, KLHL7, KLHL8, KLHL9, KLK1, KLK10, KLK11, KLK12, KLK13, KLK14, KLK15, KLK2, KLK3, KLK4, KLK5, KLK6, KLK7, KLK8, KLK9,
KLKB1, KMO, KMT2A, KMT2B, KMT2C, KMT2D, KMT2E, KMT5A, KMT5B, KMT5C, KNG1, KPNA1, KPNA2, KPNB1, KRABD2, KRR1, KRT1, KSR1, KSR2, KY, KYAT1, KYAT3, KYNU, L2HGDH, L3MBTL1,
L3MBTL2, L3MBTL3, L3MBTL4, LAGE3, LALBA, LAP3, LARGE1, LARGE2, LARP6, LARP7, LARS1, LARS2, LAS1L, LAT, LATS1, LATS2, LBH, LBR, LBX1, LBX2, LCAT, LCK, LCLAT1, LCMT1, LCMT2,
LCN1, LCN12, LCN15, LCOR, LCORL, LCT, LCTL, LDB1, LDHA, LDHAL6A, LDHAL6B, LDHB, LDHC, LDLR, LDLRAP1, LEF1, LEO1, LEP, LEPR, LGALS13, LGALS3, LGMN, LGSN, LHB, LHPP,
LHX1, LHX2, LHX3, LHX4, LHX5, LHX6, LHX8, LIAS, LIAT1, LIF, LIG1, LIG3, LIG4, LILRB1, LIMD1, LIMK1, LIMK2, LIN28A, LIN28B, LIN52, LIN54, LIN9, LIPA, LIPC, LIPE,
LIPF, LIPG, LIPH, LIPI, LIPJ, LIPK, LIPM, LIPN, LIPT1, LIPT2, LITAF, LMAN1, LMAN2L, LMBRD1, LMCD1, LMF1, LMLN, LMNA, LMO2, LMO3, LMO4, LMO7, LMTK1, LMTK2, LMTK3,
LMX1A, LMX1B, LNPEP, LNX1, LOC100653061, LOC81691, LONP1, LONP2, LONRF1, LONRF2, LONRF3, LORICRIN, LOX, LOXL1, LOXL2, LPCAT1, LPCAT2, LPCAT3, LPCAT4, LPGAT1, LPIN1, LPIN2, LPIN3, LPL, LPO,
LPXN, LRAT, LRCOL1, LRIF1, LRP1, LRP2, LRP5, LRP8, LRPAP1, LRPPRC, LRR1, LRRC41, LRRFIP1, LRRK1, LRRK2, LRSAM1, LRTOMT, LRWD1, LSM1, LSM10, LSM11, LSM2, LSM3, LSM4, LSM5,
LSM6, LSM7, LSM8, LSS, LTA4H, LTB, LTBP4, LTC4S, LTF, LTK, LTN1, LUC7L3, LUM, LVRN, LY6E, LYG1, LYG2, LYL1, LYN, LYPLA1, LYPLA2, LYPLAL1, LYST, LYVE1, LZTS1,
M1AP, MACC1, MACROD1, MACROD2, MAD2L1, MAD2L2, MAEL, MAF, MAF1, MAFA, MAFB, MAFF, MAFG, MAFK, MAGEA1, MAGEC2, MAGI3, MAGOH, MAGOHB, MAGT1, MAK, MALT1, MAMDC2, MAML1, MAML2,
MAML3, MAMLD1, MAMSTR, MAN1A1, MAN1A2, MAN1B1, MAN1C1, MAN2A1, MAN2A2, MAN2B1, MAN2B2, MAN2C1, MANBA, MANEA, MAOA, MAOB, MAP2K1, MAP2K2, MAP2K3, MAP2K4, MAP2K5, MAP2K6, MAP2K7, MAP3K1, MAP3K10,
MAP3K11, MAP3K12, MAP3K13, MAP3K14, MAP3K15, MAP3K19, MAP3K2, MAP3K20, MAP3K21, MAP3K3, MAP3K4, MAP3K5, MAP3K6, MAP3K7, MAP3K8, MAP3K9, MAP4K1, MAP4K2, MAP4K3, MAP4K4, MAP4K5, MAP6D1, MAPDA, MAPK1, MAPK10,
MAPK11, MAPK12, MAPK13, MAPK14, MAPK15, MAPK3, MAPK4, MAPK6, MAPK7, MAPK8, MAPK8IP1, MAPK9, MAPKAPK2, MAPKAPK3, MAPKAPK5, MARCHF1, MARCHF10, MARCHF11, MARCHF2, MARCHF3, MARCHF4, MARCHF5, MARCHF6, MARCHF7, MARCHF8,
MARCHF9, MARF1, MARK1, MARK2, MARK3, MARK4, MARS1, MARS2, MASP1, MASP2, MAST1, MAST2, MAST3, MAST4, MASTL, MAT1A, MAT2A, MAT2B, MATK, MAX, MAZ, MBD1, MBD2, MBD3, MBD3L1,
MBD3L3, MBD3L4, MBD4, MBIP, MBL2, MBNL1, MBNL2, MBNL3, MBOAT1, MBOAT2, MBOAT4, MBOAT7, MBTD1, MBTPS1, MBTPS2, MC1R, MCAT, MCCC1, MCCC2, MCEE, MCFD2, MCIDAS, MCM10, MCM2, MCM3,
MCM3AP, MCM4, MCM5, MCM6, MCM7, MCM8, MCM9, MCMBP, MCMDC2, MCRS1, MCTS1, MDC1, MDFIC, MDH1, MDH1B, MDH2, MDM2, MDP1, ME1, ME2, ME3, MEAF6, MECOM, MECP2, MECR,
MED1, MED10, MED11, MED12, MED12L, MED13, MED13L, MED14, MED15, MED16, MED17, MED18, MED19, MED20, MED21, MED22, MED23, MED24, MED25, MED26, MED27, MED28, MED29, MED30, MED31,
MED4, MED6, MED7, MED8, MED9, MEF2A, MEF2C, MEF2D, MEI4, MEIOB, MEIS1, MEIS2, MELK, MEN1, MEOX1, MEOX2, MEP1A, MEP1B, MEPCE, MERTK, MESD, MESP1, MESP2, MET, METAP1,
METAP1D, METAP2, METTL1, METTL14, METTL15, METTL16, METTL17, METTL18, METTL21A, METTL21C, METTL25B, METTL2A, METTL2B, METTL3, METTL4, MEX3B, MGA, MGAM, MGAT1, MGAT2, MGAT3, MGAT4A, MGAT4B, MGAT4C, MGAT4D,
MGAT5, MGAT5B, MGLL, MGME1, MGMT, MGRN1, MGST1, MGST2, MGST3, MIB1, MIB2, MID1IP1, MID2, MIDEAS, MIER1, MIER2, MIER3, MIF, MINK1, MINPP1, MIOX, MIPEP, MITF, MIXL1, MKKS,
MKNK1, MKNK2, MKRN1, MKRN2, MKRN3, MKX, MLEC, MLF1, MLH1, MLH3, MLKL, MLLT1, MLLT10, MLLT3, MLX, MLXIP, MLXIPL, MLYCD, MMAA, MMAB, MMACHC, MMADHC, MMD, MMD2, MME,
MMEL1, MMP1, MMP10, MMP11, MMP12, MMP13, MMP14, MMP15, MMP16, MMP17, MMP19, MMP2, MMP20, MMP21, MMP23B, MMP24, MMP25, MMP26, MMP27, MMP28, MMP3, MMP7, MMP8, MMP9, MMS19,
MMS22L, MMUT, MNAT1, MND1, MNDA, MNT, MNX1, MOB1B, MOCOS, MOCS1, MOCS2, MOCS3, MOGAT1, MOGAT2, MOGAT3, MOGS, MOK, MORC2, MORC3, MORF4L1, MORF4L2, MOS, MOV10, MOV10L1, MPC1,
MPC2, MPDU1, MPG, MPHOSPH10, MPHOSPH6, MPHOSPH8, MPI, MPND, MPO, MPP1, MPP2, MPP3, MPPE1, MPST, MRC2, MRE11, MRGBP, MRI1, MRM1, MRM2, MRM3, MRPL1, MRPL10, MRPL11, MRPL12,
MRPL13, MRPL14, MRPL15, MRPL16, MRPL17, MRPL18, MRPL19, MRPL2, MRPL20, MRPL21, MRPL22, MRPL23, MRPL24, MRPL27, MRPL28, MRPL3, MRPL30, MRPL32, MRPL33, MRPL34, MRPL35, MRPL36, MRPL37, MRPL38, MRPL39,
MRPL4, MRPL40, MRPL41, MRPL42, MRPL43, MRPL44, MRPL46, MRPL47, MRPL48, MRPL49, MRPL50, MRPL51, MRPL52, MRPL53, MRPL54, MRPL55, MRPL57, MRPL58, MRPL9, MRPS10, MRPS11, MRPS12, MRPS14, MRPS15, MRPS16,
MRPS17, MRPS18A, MRPS18B, MRPS18C, MRPS2, MRPS21, MRPS22, MRPS23, MRPS24, MRPS25, MRPS26, MRPS27, MRPS28, MRPS30, MRPS31, MRPS33, MRPS34, MRPS35, MRPS5, MRPS6, MRPS7, MRPS9, MRRF, MRTFA, MRTFB,
MSC, MSGN1, MSH2, MSH3, MSH4, MSH5, MSH6, MSL1, MSL2, MSL3, MSMO1, MSRA, MSRB1, MSRB2, MSRB3, MST1, MST1L, MST1R, MSX1, MSX2, MT-ATP6, MT-ATP8, MT-CO1, MT3, MTA1,
MTA2, MTAP, MTARC1, MTARC2, MTCH1, MTERF1, MTERF2, MTERF3, MTERF4, MTF1, MTF2, MTFMT, MTHFD1, MTHFD1L, MTHFD2, MTHFD2L, MTHFR, MTIF2, MTIF3, MTM1, MTMR1, MTMR14, MTMR2, MTMR3, MTMR4,
MTMR6, MTMR7, MTMR8, MTO1, MTOR, MTPAP, MTPN, MTR, MTREX, MTRF1L, MTRR, MTTP, MTX1, MTX2, MUC1, MUC13, MUC15, MUC16, MUC17, MUC2, MUC20, MUC21, MUC4, MUC5B, MUC6,
MUC7, MUCL1, MUL1, MUM1, MUS81, MUSK, MUTYH, MVB12A, MVB12B, MVD, MVK, MVP, MXD1, MXD3, MXD4, MXI1, MYB, MYBBP1A, MYBL1, MYBL2, MYC, MYCBP, MYCBP2, MYDGF, MYEF2,
MYF5, MYF6, MYH9, MYLIP, MYLK, MYLK2, MYLK3, MYLK4, MYNN, MYO18A, MYO3A, MYO3B, MYO5A, MYOCD, MYOD1, MYOG, MYORG, MYPOP, MYRF, MYSM1, MYT1, MYT1L, MZF1, N4BP2, NAA10,
NAA11, NAA15, NAA16, NAA20, NAA30, NAA40, NAA50, NAA60, NAAA, NAALAD2, NAALADL1, NAB1, NAB2, NABP1, NABP2, NACA, NACC1, NACC2, NADK, NADK2, NADSYN1, NAE1, NAF1, NAGA, NAGK,
NAGLU, NAGPA, NAGS, NAIP, NAMPT, NANOG, NANOS2, NANP, NANS, NAP1L1, NAPEPLD, NAPRT, NAPSA, NARS1, NARS2, NASP, NAT14, NAT16, NAT8, NAT8B, NAXD, NAXE, NBAS, NBN, NCAN,
NCAPD2, NCAPD3, NCAPG, NCAPG2, NCAPH, NCAPH2, NCBP1, NCBP2, NCEH1, NCF1, NCK1, NCOA1, NCOA2, NCOA3, NCOA4, NCOA5, NCOA6, NCOA7, NCOR1, NCOR2, NCSTN, NDEL1, NDFIP1, NDN, NDNF,
NDST1, NDST2, NDST3, NDST4, NDUFA10, NDUFAB1, NDUFS1, NDUFS6, NECAB3, NEDD4, NEDD4L, NEDD8, NEIL1, NEIL2, NEIL3, NEK1, NEK10, NEK11, NEK2, NEK3, NEK4, NEK5, NEK6, NEK7, NEK8,
NEK9, NELFA, NELFB, NELFCD, NELFE, NEU1, NEU2, NEU3, NEU4, NEURL1, NEURL1B, NEURL2, NEURL3, NEUROD1, NEUROD2, NEUROD4, NEUROD6, NEUROG1, NEUROG2, NEUROG3, NEXMIF, NEXN, NFAT5, NFATC1, NFATC2,
NFATC3, NFATC4, NFE2, NFE2L1, NFE2L2, NFE2L3, NFE4, NFIA, NFIB, NFIC, NFIL3, NFIX, NFKB1, NFKB2, NFKBIB, NFKBIZ, NFRKB, NFS1, NFX1, NFXL1, NFYA, NFYB, NFYC, NGDN, NGF,
NGFR, NGLY1, NHEJ1, NHLH1, NHLH2, NHLRC1, NHP2, NIF3L1, NIFK, NIM1K, NIPSNAP2, NISCH, NIT2, NKAP, NKRF, NKTR, NKX2-1, NKX2-2, NKX2-3, NKX2-5, NKX2-6, NKX2-8, NKX3-1, NKX3-2, NKX6-1,
NKX6-3, NLK, NLN, NLRC4, NLRP1, NLRP12, NLRP3, NME1, NME3, NME4, NME5, NME6, NME7, NME8, NME9, NMI, NMNAT1, NMNAT2, NMNAT3, NMRK1, NMRK2, NMT1, NMT2, NNAT, NNT,
NOA1, NOBOX, NOC2L, NOC4L, NOCT, NOD1, NOL11, NOL3, NOL6, NOL8, NOL9, NOLC1, NONO, NOP10, NOP14, NOP2, NOP56, NOP58, NOS1, NOS2, NOS3, NOTCH1, NOTCH2, NOTCH3, NOTCH4,
NOTO, NOVA1, NOX1, NOX4, NOXRED1, NPAS1, NPAS2, NPAS3, NPAS4, NPAT, NPC1, NPC1L1, NPC2, NPEPL1, NPEPPS, NPL, NPLOC4, NPM1, NPM3, NPPA, NPPB, NPPC, NPR1, NPR2, NPRL2,
NPTN, NPY1R, NR0B1, NR0B2, NR1D1, NR1D2, NR1H2, NR1H3, NR1H4, NR1I2, NR1I3, NR2C1, NR2C2, NR2C2AP, NR2E1, NR2E3, NR2F1, NR2F2, NR2F6, NR3C1, NR3C2, NR4A1, NR4A2, NR4A3, NR5A1,
NR5A2, NR6A1, NRBF2, NRBP1, NRBP2, NRDC, NRF1, NRG1, NRIP1, NRIP2, NRIP3, NRK, NRL, NSA2, NSD1, NSD2, NSD3, NSDHL, NSF, NSFL1C, NSMAF, NSMCE1, NSMCE2, NSMCE3, NSMCE4A,
NSRP1, NSUN2, NSUN4, NSUN5, NT5C, NT5C1A, NT5C2, NT5C3A, NT5C3B, NT5E, NT5M, NTAQ1, NTHL1, NTMT1, NTMT2, NTRK1, NTRK2, NTRK3, NUAK1, NUAK2, NUB1, NUDT1, NUDT10, NUDT11, NUDT12,
NUDT15, NUDT16, NUDT18, NUDT2, NUDT21, NUDT3, NUDT4, NUDT5, NUDT7, NUDT9, NUFIP1, NUMBL, NUP107, NUP133, NUP153, NUP155, NUP160, NUP188, NUP205, NUP210, NUP214, NUP35, NUP37, NUP42, NUP43,
NUP50, NUP54, NUP58, NUP62, NUP85, NUP88, NUP93, NUP98, NUPR1, NUS1, NUSAP1, NXF1, NYNRIN, OARD1, OAS1, OAS2, OAS3, OAT, OAZ1, OAZ2, OAZ3, OBSCN, OC90, OCA2, OCLN,
OCRL, ODC1, OGA, OGDH, OGDHL, OGFOD1, OGG1, OGN, OGT, OLAH, OLIG1, OLIG2, OLIG3, OLR1, OMA1, OMD, ONECUT1, ONECUT2, ONECUT3, OOEP, OPLAH, OPN1SW, OPN3, OPN4, OPN5,
ORC1, ORC2, ORC3, ORC4, ORC5, ORC6, ORMDL1, ORMDL2, ORMDL3, OS9, OSBPL1A, OSBPL5, OSGEP, OSGEPL1, OSM, OSR1, OSTC, OTC, OTOG, OTP, OTUB1, OTUB2, OTUD1, OTUD3, OTUD4,
OTUD5, OTUD6A, OTUD6B, OTUD7A, OTUD7B, OTULIN, OVCH1, OVGP1, OVOL1, OVOL2, OVOL3, OXCT1, OXCT2, OXSM, OXSR1, P2RX1, P2RX7, P3H1, P3H2, P3H3, P4HA1, P4HA2, P4HA3, P4HB, PA2G4,
PABPC1, PABPC1L, PABPC3, PABPC4, PABPN1, PADI1, PADI2, PADI3, PADI4, PADI6, PAF1, PAFAH1B1, PAFAH1B2, PAFAH1B3, PAFAH2, PAH, PAICS, PAIP1, PAK1, PAK2, PAK3, PAK4, PAK5, PAK6, PALB2,
PAM, PAM16, PAN2, PAN3, PANK1, PANK2, PANK3, PANK4, PAOX, PAPLN, PAPOLA, PAPOLB, PAPOLG, PAPPA, PAPPA2, PAPSS1, PAPSS2, PARG, PARK7, PARL, PARN, PARP1, PARP10, PARP14, PARP15,
PARP16, PARP2, PARP3, PARP4, PARP9, PARPBP, PARS2, PASK, PATL1, PATZ1, PAWR, PAX1, PAX2, PAX3, PAX4, PAX5, PAX6, PAX7, PAX8, PAX9, PAXBP1, PAXIP1, PAXX, PBK, PBRM1,
PBX1, PBX2, PBX3, PBX4, PC, PCBD1, PCBD2, PCBP1, PCBP2, PCBP3, PCCA, PCCB, PCDH12, PCF11, PCGF1, PCGF2, PCGF3, PCGF5, PCGF6, PCK1, PCK2, PCLAF, PCMT1, PCMTD1, PCMTD2,
PCNA, PCNP, PCOLCE, PCSK1, PCSK1N, PCSK2, PCSK4, PCSK5, PCSK6, PCSK7, PCSK9, PCTP, PCYOX1, PCYOX1L, PCYT1A, PCYT1B, PCYT2, PDCD11, PDCD2, PDCD6, PDCD6IP, PDCD7, PDCL, PDCL3, PDE10A,
PDE11A, PDE12, PDE1A, PDE1B, PDE2A, PDE3A, PDE3B, PDE4A, PDE4B, PDE4C, PDE4D, PDE5A, PDE6A, PDE6B, PDE7A, PDE7B, PDE8A, PDE8B, PDF, PDGFB, PDGFRA, PDGFRB, PDHA1, PDHA2, PDHB,
PDHX, PDIA2, PDIA3, PDIA4, PDIA5, PDIA6, PDIK1L, PDILT, PDK1, PDK2, PDK3, PDK4, PDP1, PDP2, PDPK1, PDPN, PDPR, PDRG1, PDSS1, PDSS2, PDX1, PDXK, PDXP, PDZD11, PDZD4,
PDZRN3, PDZRN4, PEAK1, PECR, PEF1, PEG3, PELI1, PELI2, PELI3, PELO, PELP1, PEMT, PEPD, PER1, PER2, PER3, PERM1, PERP, PES1, PEX11A, PEX13, PEX19, PEX2, PEX7, PFAS,
PFDN1, PFDN2, PFDN4, PFDN5, PFDN6, PFKFB1, PFKFB2, PFKFB3, PFKFB4, PFKL, PFKM, PFKP, PGA4, PGA5, PGAM1, PGAM2, PGAM4, PGAP1, PGAP2, PGAP3, PGC, PGD, PGGHG, PGGT1B, PGK1,
PGK2, PGLS, PGLYRP1, PGLYRP2, PGLYRP3, PGLYRP4, PGM1, PGM2, PGM2L1, PGM3, PGM5, PGP, PGPEP1, PGPEP1L, PGR, PGS1, PHAX, PHB1, PHB2, PHC1, PHETA1, PHETA2, PHEX, PHF1, PHF10,
PHF11, PHF12, PHF13, PHF19, PHF2, PHF20, PHF21A, PHF3, PHF5A, PHF6, PHF8, PHGDH, PHKA1, PHKA2, PHKB, PHKG1, PHKG2, PHLDA1, PHLPP2, PHOSPHO1, PHOX2A, PHOX2B, PHPT1, PHRF1, PHTF1,
PHTF2, PHYH, PI4K2A, PI4K2B, PI4KA, PI4KB, PIAS1, PIAS2, PIAS3, PIAS4, PICALM, PICK1, PIDD1, PIF1, PIGA, PIGB, PIGC, PIGF, PIGG, PIGH, PIGK, PIGL, PIGM, PIGN, PIGO,
PIGP, PIGQ, PIGS, PIGT, PIGU, PIGV, PIGW, PIGX, PIGY, PIGZ, PIK3C2A, PIK3C2B, PIK3C2G, PIK3C3, PIK3CA, PIK3CB, PIK3CD, PIK3CG, PIK3R1, PIK3R2, PIK3R3, PIK3R4, PIK3R5, PIK3R6, PIKFYVE,
PIM1, PIM2, PIM3, PIN1, PIN4, PINK1, PINX1, PIP, PIP4K2A, PIP4K2B, PIP4K2C, PIP5K1A, PIP5K1B, PIP5K1C, PIP5KL1, PIPOX, PIR, PISD, PITPNA, PITPNB, PITPNM1, PITPNM3, PITRM1, PITX1, PITX2,
PITX3, PIWIL1, PIWIL2, PIWIL4, PJA1, PJA2, PKD1, PKDCC, PKLR, PKM, PKMYT1, PKN1, PKN2, PKN3, PKNOX1, PLA1A, PLA2G10, PLA2G12A, PLA2G12B, PLA2G15, PLA2G1B, PLA2G2A, PLA2G2D, PLA2G2E, PLA2G2F,
PLA2G3, PLA2G4A, PLA2G4C, PLA2G4D, PLA2G4E, PLA2G4F, PLA2G5, PLA2G6, PLA2G7, PLAA, PLAAT2, PLAAT3, PLAAT4, PLAG1, PLAGL1, PLAGL2, PLAT, PLAU, PLAUR, PLB1, PLBD1, PLBD2, PLCB1, PLCB2, PLCB3,
PLCB4, PLCD1, PLCD3, PLCD4, PLCE1, PLCG1, PLCG2, PLCH1, PLCH2, PLCL1, PLCL2, PLCXD1, PLCXD2, PLCXD3, PLCZ1, PLD1, PLD2, PLD3, PLD4, PLD6, PLEK, PLEKHA1, PLG, PLIN1, PLIN2,
PLK1, PLK2, PLK3, PLK4, PLK5, PLOD1, PLOD2, PLOD3, PLP1, PLPBP, PLPP1, PLPP2, PLPP3, PLPP4, PLPP5, PLPPR4, PLRG1, PLSCR1, PLTP, PM20D1, PMAIP1, PMEL, PML, PMM1, PMM2,
PMPCA, PMPCB, PMS1, PMS2, PMVK, PNCK, PNKD, PNKP, PNLIP, PNLIPRP1, PNLIPRP2, PNLIPRP3, PNMT, PNN, PNP, PNPLA1, PNPLA2, PNPLA3, PNPLA4, PNPLA5, PNPLA6, PNPLA7, PNPLA8, PNPO, PNPT1,
PNRC1, PNRC2, POC1B-GALNT4, POFUT1, POFUT2, POFUT3, POFUT4, POGLUT1, POLA1, POLA2, POLB, POLD1, POLD2, POLD3, POLD4, POLE, POLE2, POLE3, POLE4, POLG, POLG2, POLH, POLI, POLK, POLL,
POLM, POLN, POLQ, POLR1A, POLR1B, POLR1C, POLR1D, POLR1E, POLR1F, POLR1G, POLR1H, POLR2A, POLR2B, POLR2C, POLR2D, POLR2E, POLR2F, POLR2G, POLR2H, POLR2I, POLR2J, POLR2K, POLR2L, POLR2M, POLR3A,
POLR3B, POLR3C, POLR3D, POLR3F, POLR3G, POLR3GL, POLR3H, POLR3K, POLRMT, POM121, POMC, POMGNT1, POMGNT2, POMK, POMT1, POMT2, PON1, PON3, POP1, POP4, POP5, POP7, POR, PORCN, POT1,
POU1F1, POU2AF1, POU2F1, POU2F2, POU2F3, POU3F1, POU3F2, POU3F3, POU3F4, POU4F1, POU4F2, POU5F1, POU5F1B, POU5F2, POU6F1, POU6F2, PPA1, PPA2, PPARA, PPARD, PPARG, PPARGC1A, PPARGC1B, PPAT, PPCDC,
PPCS, PPEF1, PPEF2, PPIA, PPIAL4A, PPIAL4D, PPIB, PPIC, PPID, PPIE, PPIF, PPIG, PPIH, PPIL1, PPIL2, PPIL3, PPIL4, PPIL6, PPIP5K1, PPIP5K2, PPM1A, PPM1B, PPM1D, PPM1E, PPM1F,
PPM1G, PPM1J, PPM1K, PPM1L, PPM1M, PPME1, PPOX, PPP1CA, PPP1CB, PPP1CC, PPP1R10, PPP1R12A, PPP1R13L, PPP1R1A, PPP1R1B, PPP1R2, PPP1R3A, PPP1R3B, PPP1R3C, PPP1R3D, PPP1R3E, PPP1R8, PPP1R9B, PPP2CA, PPP2CB,
PPP2R1A, PPP2R2A, PPP2R3A, PPP2R5B, PPP2R5C, PPP2R5D, PPP3CA, PPP3CB, PPP4R1, PPP4R2, PPP4R3A, PPP4R3B, PPP5C, PPP6C, PPRC1, PPT1, PPT2, PPWD1, PQBP1, PRAG1, PRAME, PRCP, PRDM1, PRDM10, PRDM12,
PRDM13, PRDM14, PRDM15, PRDM16, PRDM2, PRDM4, PRDM5, PRDM6, PRDM7, PRDM8, PRDM9, PRDX3, PRDX4, PRDX6, PREB, PRELP, PREP, PREPL, PRG3, PRIM1, PRIM2, PRIMPOL, PRKAA1, PRKAA2, PRKAB1,
PRKAB2, PRKACA, PRKACB, PRKACG, PRKAG1, PRKAG2, PRKAG3, PRKAR1B, PRKAR2B, PRKCA, PRKCB, PRKCD, PRKCE, PRKCG, PRKCH, PRKCI, PRKCQ, PRKCSH, PRKCZ, PRKD1, PRKD2, PRKD3, PRKDC, PRKG1, PRKG2,
PRKN, PRKRA, PRKX, PRLH, PRLR, PRM1, PRM2, PRMT1, PRMT2, PRMT3, PRMT5, PRMT6, PRMT7, PRMT8, PRMT9, PROC, PROCA1, PRODH, PRODH2, PRORP, PROS1, PROX1, PROX2, PROZ, PRP4K,
PRPF18, PRPF19, PRPF3, PRPF31, PRPF38A, PRPF38B, PRPF39, PRPF4, PRPF40A, PRPF40B, PRPF6, PRPF8, PRPS1, PRPS1L1, PRPS2, PRPSAP1, PRPSAP2, PRR13, PRSS1, PRSS12, PRSS16, PRSS2, PRSS21, PRSS22, PRSS27,
PRSS3, PRSS33, PRSS36, PRSS37, PRSS38, PRSS41, PRSS42P, PRSS45P, PRSS46P, PRSS48, PRSS50, PRSS53, PRSS54, PRSS55, PRSS56, PRSS57, PRSS58, PRSS8, PRTFDC1, PRTN3, PRXL2B, PSAP, PSAPL1, PSAT1, PSEN1,
PSEN2, PSENEN, PSIP1, PSKH1, PSKH2, PSMA1, PSMA2, PSMA3, PSMA4, PSMA5, PSMA6, PSMA7, PSMA8, PSMB1, PSMB10, PSMB11, PSMB2, PSMB3, PSMB4, PSMB5, PSMB6, PSMB7, PSMB8, PSMB9, PSMC1,
PSMC2, PSMC3, PSMC3IP, PSMC4, PSMC5, PSMC6, PSMD1, PSMD10, PSMD11, PSMD12, PSMD13, PSMD14, PSMD2, PSMD3, PSMD4, PSMD5, PSMD6, PSMD7, PSMD8, PSMD9, PSME1, PSME2, PSME3, PSME4, PSMF1,
PSPC1, PSPH, PSTK, PTAFR, PTAR1, PTBP1, PTBP3, PTCD1, PTCD2, PTCD3, PTCH1, PTDSS1, PTDSS2, PTEN, PTF1A, PTGDR, PTGDS, PTGER3, PTGES, PTGES2, PTGES3, PTGIS, PTGR1, PTGR2, PTGS1,
PTGS2, PTH, PTHLH, PTK2, PTK2B, PTK6, PTK7, PTMA, PTMS, PTOV1, PTP4A1, PTP4A2, PTP4A3, PTPA, PTPDC1, PTPMT1, PTPN1, PTPN11, PTPN12, PTPN13, PTPN14, PTPN18, PTPN2, PTPN20, PTPN21,
PTPN22, PTPN23, PTPN3, PTPN4, PTPN5, PTPN6, PTPN7, PTPN9, PTPRA, PTPRB, PTPRC, PTPRD, PTPRE, PTPRF, PTPRG, PTPRJ, PTPRK, PTPRM, PTPRN, PTPRN2, PTPRO, PTPRR, PTPRS, PTPRT, PTPRU,
PTPRZ1, PTRH1, PTS, PTTG1, PUDP, PUF60, PURA, PURB, PUS1, PUS10, PUS3, PUS7, PUS7L, PUSL1, PWP1, PXDNL, PXK, PXN, PXYLP1, PYCARD, PYCR1, PYCR2, PYCR3, PYGB, PYGL,
PYGM, PYM1, PYURF, QARS, QDPR, QKI, QPCT, QPCTL, QPRT, QRSL1, QSOX1, QTRT1, QTRT2, RAB11B, RAB12, RAB27A, RAB31, RAB3B, RAB3D, RAB40A, RAB40AL, RAB40B, RAB40C, RAB5A, RAB6A,
RAB7A, RABGEF1, RABGGTA, RABGGTB, RACK1, RAD1, RAD17, RAD18, RAD21, RAD21L1, RAD23A, RAD23B, RAD50, RAD51, RAD51AP1, RAD51B, RAD51C, RAD51D, RAD52, RAD54B, RAD54L, RAD9A, RAD9B, RAE1, RAF1,
RAG1, RAG2, RALY, RAMAC, RAMP1, RAMP2, RAMP3, RAN, RANBP2, RARA, RARB, RARG, RARRES2, RARS1, RARS2, RASL11A, RAX, RAX2, RB1, RB1CC1, RBBP4, RBBP5, RBBP6, RBBP7, RBBP8

Set: organic substance metabolic process
The chemical reactions and pathways involving an organic substance, any molecular entity containing carbon. (Gene Ontology, GO_0071704)
Link: http://amigo.geneontology.org/amigo/term/GO:0071704
